Relations of Homo sapiens IL4R in curated interaction databases, through Pathway Commons

IL4R interacts with ACVR2B (IntAct/BioGRID) [PMID 28514442]; ANKLE2 (IntAct/BioGRID) [PMID 28514442, 33961781]; ARIH2 (IntAct/BioGRID/HPRD) [PMID 16169070]; ARL5B (IntAct/BioGRID) [PMID 28514442]; BMPR1A (IntAct/BioGRID) [PMID 28514442]; CD40 (BioGRID/HPRD) [PMID 12207328]; DCAKD (IntAct/BioGRID) [PMID 28514442]; DDX39A (BioGRID) [PMID 32393512]; DHRS3 (IntAct/BioGRID) [PMID 28514442]; DOK2 (HPRD) [PMID 9697832, 10856136]; ERBB2 (IntAct/BioGRID) [PMID 28514442]; FES (HPRD) [PMID 7518439, 8916957, 10358772]; GOLGA2 (IntAct/BioGRID) [PMID 28514442, 33961781]; GRB10 (BioGRID) [PMID 27742835]; HGS (BioGRID) [PMID 21362618]; IL13 (IntAct/DIP/BioGRID/HPRD) [PMID 7721786, 11313257, 11709756, 18243101, 22952195, 33961781]; IL13RA1 (IntAct/HPRD) [PMID 8910586, 16682236, 18243101]; IL13RA2 (BioGRID) [PMID 22952195]; IL2RG (IntAct/BioGRID/HPRD) [PMID 7721786, 8266076, 8266078, 10856136, 12242343, 18243101]; IL4 (BIND/IntAct/DIP/BioGRID/HPRD) [PMID 7721786, 8266078, 8303077, 9874253, 10219247, 10850446 and 3 more]; INPP5D (IntAct/BioGRID/HPRD) [PMID 10358772, 11714803]; IRS1 (BIND/IntAct/HPRD) [PMID 7935368, 8124718, 8599766, 9181473]; IRS2 (HPRD) [PMID 8266078, 8954948, 10233717, 10856136, 17200144]; JAK1 (BIND/IntAct/BioGRID/HPRD) [PMID 11127821, 12133952, 12242343, 28514442, 33961781]; JAK2 (BioGRID/HPRD) [PMID 8609418, 10358772].
IL4R interacts with JAK3 (BioGRID/HPRD) [PMID 7538655, 9181473, 12207328]; KAT5 (BioGRID) [PMID 10486269]; KCNT2 (IntAct/BioGRID) [PMID 28514442, 33961781]; MYC (IntAct) [PMID 21150319]; NCF1 (BioGRID/HPRD) [PMID 10369419]; NEDD4L (BioGRID) [PMID 27742835]; NET1 (IntAct/BioGRID) [PMID 28514442, 33961781]; PIBF1 (IntAct) [PMID 25218441]; PKMYT1 (IntAct/BioGRID) [PMID 28514442, 33961781]; PLEKHH3 (IntAct/BioGRID) [PMID 28514442, 33961781]; PRKCZ (HPRD) [PMID 15526032]; PRR11 (IntAct/BioGRID) [PMID 28514442, 33961781]; PTPN11 (BioGRID/HPRD) [PMID 10358772, 11714803]; PTPN6 (IntAct/BioGRID/HPRD) [PMID 9392697, 10358772, 11714803, 27742835]; RACK1 (BIND/BioGRID/HPRD) [PMID 12960323]; RELT (IntAct/BioGRID) [PMID 28514442, 33961781]; RHBDF2 (IntAct/BioGRID) [PMID 28514442, 33961781]; RHOBTB3 (IntAct/BioGRID) [PMID 28514442, 33961781]; RHOJ (BioGRID) [PMID 31871319]; SHC1 (BioGRID/HPRD) [PMID 10652211, 11714803, 16030287]; SOCS5 (BioGRID/HPRD) [PMID 12242343, 19879803]; STAT6 (BIND/IntAct/BioGRID/HPRD) [PMID 8816495, 9392697, 9651359, 10358772, 11313257, 15661890 and 1 more]; STX5 (IntAct/BioGRID) [PMID 28514442, 33961781]; TNFRSF10A (IntAct/BioGRID) [PMID 28514442]; TOP3B (BioGRID) [PMID 35748872].
IL4R interacts with TYK2 (IntAct/BioGRID) [PMID 28514442, 33961781]; UTP6 (IntAct/BioGRID) [PMID 28514442, 33961781]; ZDHHC9 (IntAct/BioGRID) [PMID 28514442, 33961781].
IL4R is in a complex with IL2RG (CORUM) [PMID 8266078, 15464449, 15561601]; IL4 (CORUM) [PMID 8266078, 15464449, 15561601, 18502398].